RIPOR2 (Homo sapiens): relations recorded in curated interaction databases

RIPOR2 interacts with DYSF (BioGRID) [PMID 24687993]; HDAC6 (BioGRID) [PMID 24687993]; MAP2K2 (BioGRID) [PMID 21988832]; MTNR1B (IntAct/BioGRID) [PMID 26514267]; MYOF (BioGRID) [PMID 24687993]; PER1 (BioGRID) [PMID 21988832]; PRKAA2 (BioGRID) [PMID 31900314]; RHOA (IntAct/BioGRID) [PMID 21516116, 21988832, 25416956, 32296183]; RHOC (IntAct/BioGRID) [PMID 25416956]; WNK1 (IntAct) [PMID 20936779]; YWHAG (IntAct/BioGRID) [PMID 20936779]; YWHAZ (BioGRID) [PMID 20936779, 24687993].